Beta5 beta6 beta7 and beta8 integrin cell surface interactions
Homo sapiens, Harmonizome dataset PID Pathways

Link: http://public.ndexbio.org/#/network/108637d6-618e-11e5-8ac5-06603eb7f303
Set type: pathway
Association: protein-pathway associations from curated pathways
Measurement: association by literature curation

Genes (17):
- PLAU (plasminogen activator, urokinase)
- TGFBR1 (transforming growth factor beta receptor 1)
- ITGA4 (integrin subunit alpha 4)
- ITGB6 (integrin subunit beta 6)
- VTN (vitronectin)
- FN1 (fibronectin 1)
- MADCAM1 (mucosal vascular addressin cell adhesion molecule 1)
- PLAUR (plasminogen activator, urokinase receptor)
- ITGB5 (integrin subunit beta 5)
- EDIL3 (EGF like and discoidin domains 3)
- ITGB7 (integrin subunit beta 7)
- CCN1 (cellular communication network factor 1)
- ITGB8 (integrin subunit beta 8)
- SDC1 (syndecan 1)
- VCAM1 (vascular cell adhesion molecule 1)
- FBN1 (fibrillin 1)
- ITGAV (integrin subunit alpha V)
